# collagen type XXIII trimer

Organism: Homo sapiens
Source: Gene Ontology annotations
Aspect: cellular component
Evidence codes: IEA electronic annotation; TAS traceable author statement

A collagen homotrimer of alpha1(XXIII) chains; type XXIII collagen triple helices span the plasma membrane.

Genes annotated directly (1):
- COL23A1 (collagen type XXIII alpha 1 chain): part of, TAS PMID:21421911; IEA

Identifier: GO:1990322
Parent terms: is a transmembrane collagen trimer
